Organism: Mus musculus
Source: Alliance of Genome Resources disease annotations
Evidence codes: IEA electronic annotation; TAS traceable author statement

Associated genes (26):
- Acvr1 (activin A receptor, type 1): implicated via orthology, IEA based on ACVR1 (Hsa)
- b2b1470Clo: implicated, TAS (b2b1470Clo)
- b2b1594Clo: implicated, TAS (b2b1594Clo)
- Capzb (capping actin protein of muscle Z-line subunit beta): implicated via orthology, IEA based on capzb (Dre)
- Cdc42 (cell division cycle 42): implicated, TAS (Cdc42<tm1.1Ayam>) PMID:28326341
- Col11a2 (collagen, type XI, alpha 2): implicated via orthology, IEA based on COL11A2 (Hsa)
- Col2a1 (collagen, type II, alpha 1): implicated via orthology, IEA based on COL2A1 (Hsa)
- Colec11 (collectin sub-family member 11): implicated via orthology, IEA based on colec11 (Dre)
- Flnb (filamin, beta): implicated via orthology, IEA based on FLNB (Hsa)
- Gdf6 (growth differentiation factor 6): implicated via orthology, IEA based on GDF6 (Hsa)
- Golgb1 (golgin B1): implicated, TAS PMID:27226319; TAS (Golgb1<em33Lanyu>) PMID:27226319; TAS (Golgb1<em8Lanyu>) PMID:27226319; 1 more
- Hoxa2 (homeobox A2): implicated via orthology, IEA based on HOXA2 (Hsa)
- Irf6 (interferon regulatory factor 6): implicated via orthology, IEA based on IRF6 (Hsa)
- Kdm1a (lysine (K)-specific demethylase 1A): implicated via orthology, IEA based on KDM1A (Hsa)
- Lrrc32 (leucine rich repeat containing 32): implicated via orthology, IEA based on LRRC32 (Hsa)
- Meis2 (Meis homeobox 2): implicated via orthology, IEA based on MEIS2 (Hsa)
- Msx1 (msh homeobox 1): implicated via orthology, IEA based on MSX1 (Hsa)
- Mthfd1 (methylenetetrahydrofolate dehydrogenase (NADP+ dependent), methenyltetrahydrofolate cyclohydrolase, formyltetrahydrofolate synthase): implicated via orthology, IEA based on MTHFD1 (Hsa)
- Nectin1 (nectin cell adhesion molecule 1): implicated via orthology, IEA based on NECTIN1 (Hsa)
- Prmt1 (protein arginine N-methyltransferase 1): implicated, TAS (Prmt1<tm1Rchd>) PMID:29986157
- Ror2 (receptor tyrosine kinase-like orphan receptor 2): implicated via orthology, IEA based on ROR2 (Hsa)
- Sdc2 (syndecan 2): implicated via orthology, IEA based on SDC2 (Hsa)
- Six2 (sine oculis-related homeobox 2): implicated, TAS (Six2<tm3(EGFP/cre/ERT2)Amc>) PMID:31765609
- Specc1l (sperm antigen with calponin homology and coiled-coil domains 1-like): implicated, TAS (Specc1l<em4Kumc>) PMID:34302166; TAS (Specc1l<em3Kumc>) PMID:34302166
- Tbx22 (T-box 22): implicated via orthology, IEA based on TBX22 (Hsa)
- Ufd1 (ubiquitin recognition factor in ER-associated degradation 1): implicated via orthology, IEA based on UFD1 (Sce)

Shown not to apply (1):
Tgfbr2

Further genes annotated to more specific terms (20):
Nedd4l, Ctnnd1, Grhl3, Yap1, Foxe1, Tgfbr2, Cdh1, Mid1, Piezo2, Trp63, Mapre2, Tubb5, Trim67, Chuk, Trim9, Ripk4, Stac3, Alx1, Arhgap29, Satb2

Disease: cleft palate
An orofacial cleft characterized by a fissure of the soft and/or hard palate, due to faulty fusion of the two plates of the skull that form the hard palate.
Identifier: DOID:674
Synonyms: cleft palates; CP; CPI; palatoschisis; uranostaphyloschisis
Parent terms: is a orofacial cleft; is a Jaw Abnormalities; is a Mouth Abnormalities
Child terms with annotated genes: Bamforth-Lazarus syndrome (1); popliteal pterygium syndrome (3); Van der Woude syndrome (2); Rapp-Hodgkin syndrome (1); congenital myopathy 13 (1); X-linked cleft palate with or without ankyloglossia (1); EEC syndrome (2); periventricular nodular heterotopia 7 (1); Kniest dysplasia (1); blepharocheilodontic syndrome (2); Opitz GBBB syndrome (3); frontonasal dysplasia 3 (1); ankyloblepharon-ectodermal defects-cleft lip/palate syndrome (1); isolated cleft palate (1); cleft soft palate (1); uveal coloboma-cleft lip and palate-intellectual disability (1); distal arthrogryposis type 3 (1); cleft palate, cardiac defects, and intellectual disability (1); multiple benign circumferential skin creases on limbs (2); Larsen syndrome (1)
